E2F3 (E2F transcription factor 3)
Homo sapiens, TransmiR v3, ChIP-seq

Level 1: binding at a predicted promoter (72):
hsa-mir-10396a, hsa-mir-10397, hsa-mir-10401, hsa-mir-1179, hsa-mir-1180, hsa-mir-1183, hsa-mir-12119, hsa-mir-12136, hsa-mir-1225, hsa-mir-146b, hsa-mir-15a, hsa-mir-16-1, hsa-mir-21, hsa-mir-23b, hsa-mir-24-1, hsa-mir-2467, hsa-mir-27b, hsa-mir-3124, hsa-mir-3143, hsa-mir-3180-1, hsa-mir-3180-2, hsa-mir-3180-3, hsa-mir-3180-4, hsa-mir-3180-5, hsa-mir-335,
hsa-mir-3613, hsa-mir-3648-1, hsa-mir-3648-2, hsa-mir-3913-1, hsa-mir-3913-2, hsa-mir-4440, hsa-mir-4441, hsa-mir-4486, hsa-mir-4503, hsa-mir-4638, hsa-mir-4659a, hsa-mir-4660, hsa-mir-4706, hsa-mir-4712, hsa-mir-4716, hsa-mir-4728, hsa-mir-4741, hsa-mir-4746, hsa-mir-4750, hsa-mir-4755, hsa-mir-4999, hsa-mir-5004, hsa-mir-5087, hsa-mir-548e, hsa-mir-564,
hsa-mir-5696, hsa-mir-5787, hsa-mir-6077, hsa-mir-6081, hsa-mir-632, hsa-mir-639, hsa-mir-640, hsa-mir-6505, hsa-mir-6511a-2, hsa-mir-6516, hsa-mir-671, hsa-mir-6724-1, hsa-mir-6724-2, hsa-mir-6724-3, hsa-mir-6770-2, hsa-mir-6780b, hsa-mir-6825, hsa-mir-6835, hsa-mir-6883, hsa-mir-7-2, hsa-mir-7976, hsa-mir-9-2

Level 2: binding at a promoter supported by high-throughput data (163):
hsa-mir-6806, hsa-mir-6840, hsa-mir-30e, hsa-mir-6866, hsa-mir-4485, hsa-mir-4666a, hsa-mir-5000, hsa-mir-580, hsa-mir-4653, hsa-mir-4779, hsa-mir-6755, hsa-mir-4651, hsa-mir-636, hsa-mir-25, hsa-mir-6879, hsa-mir-6789, hsa-mir-1285-1, hsa-mir-1227, hsa-mir-6776, hsa-mir-1266, hsa-mir-4727, hsa-mir-643, hsa-mir-6878, hsa-mir-4657, hsa-mir-762,
hsa-mir-4511, hsa-mir-589, hsa-mir-6747, hsa-mir-1307, hsa-mir-155, hsa-mir-4642, hsa-mir-6770-1, hsa-mir-6735, hsa-mir-5009, hsa-mir-6797, hsa-mir-30d, hsa-mir-8055, hsa-mir-8066, hsa-mir-6802, hsa-mir-30c-1, hsa-mir-3610, hsa-mir-499a, hsa-mir-4781, hsa-mir-1236, hsa-mir-4655, hsa-mir-7106, hsa-mir-6741, hsa-mir-6778, hsa-mir-1291, hsa-mir-6831,
hsa-mir-4444-1, hsa-mir-5001, hsa-mir-4453, hsa-mir-548d-1, hsa-mir-7109, hsa-mir-6511b-2, hsa-mir-1278, hsa-mir-5187, hsa-mir-761, hsa-mir-3163, hsa-mir-6752, hsa-mir-933, hsa-mir-148b, hsa-mir-3146, hsa-mir-6862-1, hsa-mir-3130-2, hsa-mir-630, hsa-mir-3157, hsa-mir-4730, hsa-mir-6798, hsa-mir-943, hsa-mir-942, hsa-mir-4784, hsa-mir-4745, hsa-mir-877,
hsa-mir-6780a, hsa-mir-3912, hsa-mir-4504, hsa-mir-593, hsa-mir-3652, hsa-mir-6723, hsa-mir-8072, hsa-mir-5695, hsa-mir-6125, hsa-mir-1303, hsa-mir-4435-2, hsa-mir-93, hsa-mir-2278, hsa-mir-5585, hsa-mir-4744, hsa-mir-6799, hsa-mir-6816, hsa-mir-6770-3, hsa-mir-6511a-1, hsa-mir-5094, hsa-let-7i, hsa-mir-3618, hsa-mir-597, hsa-mir-6759, hsa-mir-6766,
hsa-mir-2909, hsa-mir-106b, hsa-mir-1255b-2, hsa-mir-3677, hsa-mir-6857, hsa-mir-1539, hsa-mir-6801, hsa-mir-16-2, hsa-mir-4515, hsa-mir-5706, hsa-mir-301a, hsa-mir-6783, hsa-mir-548u, hsa-mir-190a, hsa-mir-940, hsa-mir-1255a, hsa-mir-4448, hsa-mir-614, hsa-mir-324, hsa-mir-320a, hsa-mir-609, hsa-mir-7110, hsa-mir-548l, hsa-mir-3662, hsa-mir-1178,
hsa-mir-15b, hsa-mir-4512, hsa-mir-4738, hsa-mir-611, hsa-mir-600, hsa-mir-3140, hsa-mir-4707, hsa-mir-3122, hsa-mir-7-1, hsa-mir-454, hsa-mir-544b, hsa-mir-6803, hsa-mir-3198-2, hsa-mir-1289-1, hsa-mir-3656, hsa-mir-6804, hsa-mir-6751, hsa-mir-6877, hsa-mir-4438, hsa-mir-6819, hsa-mir-3655, hsa-mir-3165, hsa-mir-1322, hsa-mir-6758, hsa-mir-6846,
hsa-mir-6832, hsa-mir-4751, hsa-mir-591, hsa-mir-1306, hsa-mir-3654, hsa-mir-6511b-1, hsa-mir-6864, hsa-mir-6854, hsa-mir-4517, hsa-mir-30b, hsa-mir-6865, hsa-mir-6862-2, hsa-mir-6748
